Disease: Schizophrenia
Species: Homo sapiens
Database: DisGeNET, all sources
UMLS: C0036341
Class: Mental or Behavioral Dysfunction

Score 0.3 or more (1026):
AKT1, MAGI2, CHRNA7, GRIN2B, HTR2A, NOS1, RELN, TCF4, NRXN1, SRR, CSMD1, SHANK3, RTN4R, SP4, SETD1A, PPP3R1, SYNGAP1, MDK, APOE, CNR1, GRM5, GSK3B, NR4A2, SLC6A3, KMO,
NRG3, DISC1, ZDHHC8, DTNBP1, PPP1R1B, MBP, CPLX2, BACE1, MAP6, TAAR1, PTGS2, MAP2K7, SLC6A1, YWHAH, PLCB1, NLGN2, LRRTM1, MTOR, AVPR1A, ZIC2, GNAS, BECN1, ANK3, CACNA1C, CHI3L1,
COMT, DRD3, GRIA1, GRM3, NRG1, HLA-DRB1, MTHFR, NCAM1, NOTCH4, NRGN, PDE4B, ABCB1, PRODH, SLC1A1, TBX1, FEZ1, NOS1AP, SRGAP3, BRD1, DISC2, ZNF804A, FOXP2, DAOA, SYN2, MED12,
CHRNA5, HLA-DQB1, VRK2, HLA-A, NDE1, ARVCF, DLG2, GABBR1, TCF7L2, MIR137HG, FYN, YWHAE, CNNM2, TSPAN18, ITIH3, NTRK3, MAD1L1, MPC2, PBRM1, TSNARE1, ATP2A2, BCL9, DDR1, CACNB2, DCC,
ESR2, HLA-B, MSRA, OPCML, TNXB, UFD1, PGBD1, NKAPL, CACNA1B, CHRNA3, FGFR1, GPM6A, ITIH1, PDE4D, PPP2R2B, ALDH1A2, DOCK4, RAI1, NLGN1, TNIK, TENM4, BCL11A, AMBRA1, ABCA13, ZKSCAN4,
CDC25C, CTNNA2, DPYD, GJA5, GJA8, HFE, SOX5, SLC25A12, PLAA, SDCCAG8, PSD3, TMEM245, APOL2, PCDH17, HHAT, CYP26B1, ADAMTSL3, ZSCAN31, MEGF10, CEACAM21, LRRK2, EML5, RTKN2, ADCYAP1, ADRA1A,
BDNF, CCK, CHRM1, CHRNA4, CNP, CRP, CYP1A2, CYP2D6, DAO, ACE, DLG4, DNMT1, DRD1, DRD2, DRD4, EGF, EGR3, MARK2, ERBB4, ESR1, F2, FHIT, FMR1, GABRB2, GAD1,
GDNF, GLUL, GRIN2A, NR3C1, GRM2, GRM7, HTR1A, HTR2C, HTR6, IFNG, IL1A, IL1B, IL2, IL4, IL6, IL10, KCNN3, LEP, MAG, MAOA, MAOB, MMP9, NPY, NTF3, PIP4K2A,
PLA2G1B, PLA2G4A, PPP3CC, PRL, PSD, PVALB, S100B, CCL2, SLC1A2, SLC6A4, SLC6A9, SLC18A2, SOD2, SST, TNF, TPH1, FZD3, ST8SIA2, SYN3, PLA2G6, HOMER1, OLIG2, KLF12, PLCL2, CNTNAP2,
AHI1, VPS35, SLC17A7, RTN4, NPAS3, APOL4, NDEL1, CHRFAM7A, TPH2, C9orf72, ANKK1, DAOA-AS1, MIR137, ACTB, CCKAR, CNTF, DLG1, ERBB3, GFAP, GNAO1, GSTM1, NDUFV2, OXTR, CLDN5, TP53,
VIPR2, MLC1, HPGDS, AVP, GAD2, GSTT1, HLA-C, HSPA1A, HTR3A, IL3, NTRK2, PCM1, PIK3CA, SOX10, TLR4, TSNAX, VEGFA, PDLIM5, CYFIP1, ADORA2A, CALM1, CREB1, GABRB3, GRIK3, HINT1,
HTR1F, HTR7, KCNH2, MAP2, MOG, NTS, PAH, PIK3CB, PLXNA2, SLC1A3, SLC12A2, SLC18A1, SYP, QKI, CLOCK, NTNG1, ARC, ERVW-1, SLC12A5, CMYA5, BAG1, CHRM4, CTNNB1, DLG3, EGR1,
FABP7, GRIA2, GRID1, GRIK1, GRM1, GRM8, GSTP1, HDAC1, HDAC2, HSPA1B, HTR5A, IL18, NTRK1, OPRM1, PCNT, SOD1, SREBF1, VGF, XBP1, HDAC3, PICK1, SIGMAR1, CAMKK2, CHL1, ADNP,
NUFIP2, PIP4K2C, AGA, APOD, AR, CDC42, CSF2, NCAN, DDC, NQO1, GABRA1, GAP43, GRIA4, GRIK2, GRIK4, HMOX1, HP, HTR4, LTA, MET, NEFL, PDE4A, PIK3C3, PLP1, PON1,
PPARA, SLC6A2, SMARCA2, SP1, SELENBP1, SYNGR1, HTR3B, DGCR2, CACNG2, CPLX1, SULT4A1, FXYD6, GNB1L, SLC17A6, NTNG2, UHMK1, MIR346, ADCYAP1R1, ADRA2A, CHGB, CNR2, CSF2RA, CTLA4, CYP3A4, DNM1,
EGR2, GABRG2, GCLM, GLS, MCHR1, GPX1, GRIN2C, GRIN2D, HK1, HSPA1L, IL6R, IPO5, MAPK1, MAPK3, PSEN2, PTPRZ1, SLC1A4, SREBF2, TF, TGFB1, TNFRSF1A, TYR, DLGAP1, NDST3, SIRPB1,
MYT1L, ASTN2, ACSL6, NCS1, PDE7B, NRN1, KIF17, PINK1, TET1, PTPN5, GRIN3A, MIR30E, ADM, AQP4, CCND1, CALB1, CHAT, CLU, CCR5, CRYZ, MAPK14, CSF2RB, CYP2E1, EFNB2, EGR4,
ELAVL2, GLO1, GNAL, GRN, GSTM2, ICAM1, IL3RA, IL10RA, JUN, KCNQ2, KPNA3, KMT2A, MTNR1B, MYO9B, OPA1, OXT, PAFAH1B1, PAX6, PDYN, PI4KA, PTGS1, RARA, RHD, SLC1A5, SLC1A6,
SLC6A12, TBP, TGM2, TLR3, TNFRSF1B, TYROBP, VDR, VIP, VSNL1, XRCC1, DGCR6, DDO, PLA2G4C, RGS9, PHOX2B, ERDA1, NRXN3, CARTPT, HDAC4, ARHGEF11, ACTR2, CTCF, PPARGC1A, SIRT1, LHX6,
B3GAT1, RAPGEF6, ULK4, RCBTB1, PPP1R9B, SLC32A1, MDGA1, NPSR1, MIR206, AHI1-DT, ERVK-18, ACP1, ADARB1, ADRB3, AGER, ALDH1A1, ALOX12, ARRB2, ATF4, ATM, BCL2, BID, CAMK2B, CHGA, CHRM2,
CHRNB2, CKB, CRH, CSNK1E, CTNND2, CYP3A5, DBI, DNMT3B, ENO2, EPHX2, FAAH, FABP3, FABP5, FGFR2, FOLH1, GABRA6, GABRB1, GC, GCH1, GFRA2, GCLC, GNB3, GRB2, GRIA3, GRM4,
GSK3A, GSN, GSTA1, HCRTR1, HLA-DPB1, HRH2, HSPA9, HTC2, HTR1D, IGF2, IL2RA, IMPA2, KCNS3, LASP1, LMX1A, LMX1B, LPL, LRP2, LSAMP, SMAD5, MDH1, MICB, MIF, MTHFD1, MTNR1A,
MYH9, NDUFS1, NEUROG1, NGFR, NQO2, NNMT, NPAS2, NPY1R, NTSR1, OPRK1, OTX2, PAK2, PAWR, PDGFRB, PITX3, PLAT, PLG, PNOC, PRKCA, PTPN1, PTPRA, REST, RGS2, RGS10, SAT1,
SRSF1, SLC6A13, SLC25A1, STX1A, SYN1, TACR1, TACR3, TAP2, TDO2, NR2E1, TTR, UCP2, SCGB1A1, VLDLR, ZNF74, SLC30A3, LRP8, ST8SIA4, PLA2G7, ESS2, TRRAP, IL18R1, HCAR3, MBD2, TOP3B,
SLC6A5, DCLK1, DLGAP2, CD163, SNAP29, SLC25A27, PRDX6, HDAC9, RANBP9, PRSS16, SEMA3A, PEMT, LILRB1, ADNP2, SYT11, DICER1, RASD2, AMACR, NPTN, CACNG5, SHANK1, MED15, TREM1, DYM, SLC7A10,
PANX2, CDC42SE2, LYRM4, PRODH2, CACNG8, ETNPPL, STON2, HPS4, ARHGAP18, CSMD2, ACSM1, STH, NALCN, NPAS4, HTR3E, BLOC1S3, MIR17, MIR432, NPS, CTXN3, TSNAX-DISC1, ABCA1, ACHE, ADK, ADORA1,
GRK3, ADSS2, JAG1, ALDH3A1, ALDH3B1, ALK, APBA2, APC, APOH, FAS, ARHGAP1, ASAH1, B2M, BIK, BRCA1, BRCA2, BSG, BTC, KLF5, BTG1, C1QA, C1QB, C4BPA, C4BPB, CACNA1F,
CASP3, CAV1, CBS, CCND2, CD14, CD48, SEPTIN7, CDK5, CDKN1C, CHEK1, CHRM5, CREBBP, CREM, CRMP1, CSNK1D, CTRL, CTSK, DBN1, DIO3, DLX1, DUSP6, EIF2S1, EMX2, EN1, EN2,
ACSL4, FBP1, FCGR2A, FGF2, FLNB, FN1, FRA7G, FUT8, GABRA5, GABRR1, GFRA1, GFRA3, GLRA2, GRK6, GPS1, GRB10, GRIK5, GSS, GSTT2, H1-4, H1-5, H2AX, HAGH, HLA-J, HMGA1,
HRH1, IDE, IL2RG, IL12B, ITGB3, JAG2, JARID2, KCNB1, KCNH1, KCNJ3, KCNJ10, KCNQ3, KDR, KIF2A, LCN2, LIFR, FADS1, LRP1, MBNL1, MC5R, ME2, CD99, TRPM1, MMP3, MOBP,
MT-ATP6, MTR, RNR2, MYO5B, NDP, NDUFV1, NPAS1, CLDN11, PCDH8, PCK1, PDZK1, PHB1, SERPINI1, FXYD1, PMP2, PPARG, PPIA, MAPK8, PTGDS, PTGER3, PTPN6, PEX19, RANBP1, RBP1, RELA,
S100A9, ATXN2, SDHA, SHMT1, SHOX2, SLC6A11, SLIT3, SNCB, SPTBN2, SRD5A2, STXBP1, VAMP1, VAMP2, VAMP7, TAC1, TAP1, TAPBP, TCP1, TFAP2A, TGFBR2, THBS1, TIMP4, TLR2, TSPAN8, TPI1,
TPT1, WNT2, XRCC4, ADAM12, BRAP, GNPAT, RGS5, ITGA8, TNFSF13, CDK5R1, PER3, HERC2, H2BC11, MPZL1, TMSB10, MAGI1, GPR50, NUMBL, NRXN2, FADS2, HOMER2, AKAP5, ENTPD4, CELSR1, SH3PXD2A,
RIMS2, ARHGAP32, RAPGEF5, RIMS3, RB1CC1, SETDB1, SV2A, OXSR1, HNRNPA3P1, AKR1A1, CDC42EP3, GAS2L1, IGF2BP2, CSPG5, B3GNT2, SRSF10, PTPN21, FSTL1, KLK8, PADI2, GABARAP, PLEKHA6, SBNO2, MYO16, NFASC,
VPS39, LARS2, SIRT5, GRIP1, DAAM2, CABIN1, PADI4, AUTS2, FBXL21P, AP3M1, CNPPD1, TRMT2A, DKK4, DKK3, GLS2, IL17C, GPR78, MCAT, DROSHA, DNMT3L, IL19, PSAT1, GEMIN4, CALY, DCDC2,
MSRB1, GHRL, SLC38A2, DGCR8, MAGEL2, DLL4, PNPO, PI4K2B, PARL, SOX6, WDR11, MCTP2, ST6GALNAC1, PAG1, GABRQ, PLSCR4, TIGAR, GJD2, ELOVL5, PKNOX2, USP46, AGXT2, WNK4, WNK3, CCDC86,
RETREG2, PALB2, PANK2, CCDC68, LMAN2L, TXNDC5, ADAMTS12, KREMEN1, KAT8, MCHR2, CGNL1, DIXDC1, YWHAZP5, NAV1, NAV2, EFCAB11, CADPS2, BTBD9, C1QTNF3, MSS51, CLVS2, B3GAT2, R3HDML, HAPLN3, CNIH3,
PDIK1L, DGKH, SLC30A8, SNX31, FBXO45, HNRNPA3, SEMA3D, HSPA12A, OFCC1, IFNL3, PLA2G4D, HCAR2, CYP26C1, NDUFS7, LINC02694, MIR107, MIR130B, MIR185, MIR326, MIR382, MIR497, ERVK-8, SNORD103C, PLA2G4B, DLG2-AS1,
MIR2682, A1BG, ADCY7, APOA4, CASP4, CCNA2, CETN1, CHD4, COL3A1, CP, LPAR1, EIF5, GABRA4, GABRD, BLOC1S1, CBLIF, GRIN1, HLA-E, INPP5A, ITGAM, KPNA1, LAMA2, MT-ND4, CDK16, PML,
RGS12, ST3GAL1, SNAP25, NRIP1, BHLHE40, UNC5C, SOCS2, ADAMTS3, PITPNM1, MAGEC1, NPRL2, CELF2, TRAK1, DAZAP1, SAP30BP, PLLP, SDF4, UGT1A3, ATOH7, SBNO1, EDEM2, SEPTIN11, FASTKD5, KCNH6, KDM2B,
ESAM, SLC26A7, KCTD12, SLC26A8, OR4C46, FAM3D, TEKT5, ZNF480, ZNF565, SLC23A3, AFG2A, HTR3D, ADGRF4, CFAP65, ALS2CL, LAMA1, CCDC137, ZNF530, GPR153, MIR219A2, LMOD2, MIR328, DFNB47, ACOT6, DEL22Q11.2,
ERVW-4

Score 0.1 to 0.3 (595):
YWHAZ, GOT2, HIVEP2, PPP3CB, CHST3, NCSTN, ATP5F1C, CTSC, NGF, PPM1G, KDM5C, ASH2L, ACTR3, KDM1A, ZNF521, SLCO6A1, KALRN, SLC39A8, USH1G, ITIH4, MECP2, ATXN1, NT5C2, RBFOX1, AS3MT,
CALB2, RENBP, ZNF365, SATB2, SYNE1, QPCT, EHMT1, CALN1, EFNA5, HLA-DQA1, MMP16, FURIN, RAP1A, SNCA, DGKZ, CACNA1I, GABBR2, SNAP91, AKT3, BTN3A2, CTNNA3, MRTFA, TMTC1, ARHGAP4, ARSA,
CACNA1D, CLCN3, DECR1, DNMT3A, FOXO3, HLA-DMA, HLA-DOB, HLA-DRB5, STT3A, KIT, KLC1, MEF2C, NFATC3, PRKN, PIK3C2A, RARG, RTN1, ST3GAL3, TCF20, YWHAG, PRRC2A, FXR1, CUL3, TAOK2, SEC24C,
ZEB2, TRANK1, ZBED4, RBM12, DLC1, CIB2, PDXDC1, ZFPM2, SF3B1, SPATS2L, FOXP1, NOSIP, LRP1B, ATF7IP, ANKS1B, CAMK1D, ADCK1, SLC4A10, NLGN4X, PITPNM2, ZSWIM6, CADM3, BCL11B, UPF3B, PCDH15,
SPHKAP, FAT3, MSI2, NEGR1, FOXO6, MSH5-SAPCD1, ADAM10, ADCY1, AP2B1, APBA1, ARL3, ARSD, RERE, ATP2B2, BMPR1B, BNIP3L, TSPO, C2, CACNA1S, CD40, CDH13, FOXN3, CHRNA2, ERCC8, CYP2D7,
CYP21A2, DBH, GSDME, DNTT, DPYSL2, DRD5, EIF4G1, ELAVL4, EMX1, EPHA5, STX2, ETF1, FES, FLI1, GALNT2, GBA1, GNG7, GP1BB, GULOP, HARS1, HK2, HLA-DMB, HLA-DQA2, HLA-DRB2, HLA-DRB3,
HLA-DRB6, HLA-DRB9, IL1RN, INHBA, KCNN2, KRT81, KRT83, KRT86, AFF3, LIPC, LMO7, LRP4, MAN2A1, MAP4, MGAT1, MSH5, MT-TE, MT-TS2, MYH11, MYO7A, NAB2, NEK1, NEU1, NFATC2, NFIB,
NFKB1, NPC1, OPRD1, PBX2, PCDH7, PEPD, PGC, PLCB4, PLCL1, PRKAA1, PRKD1, PRKG1, PRRG2, PSAP, PSMB9, PTGIS, PTPRF, PTPRN2, TRIM27, RGS4, RORA, RPL37, RPN2, RREB1, ATXN7,
SCN4A, SGCD, SLC17A1, SPG7, SRPK2, STAU1, CNTN2, TBXAS1, TEAD1, TEP1, TH, NKX2-1, HIRA, USH2A, CLRN1, TRIM26, ZSCAN9, ALMS1, TUSC3, BRD3, TAF15, H2AC10P, H2AC6, H2BC15, BCAR3,
CMAHP, STK24, HAT1, PLPP1, EIF3F, NOL4, WHR1, ARHGEF7, HIP1R, SLC7A6, DNAJA3, NEURL1, DGKI, LRRFIP1, ADIPOQ, TGFBRAP1, HS6ST1, MED26, AKAP6, STXBP5L, MRPL33, RGS6, RALGPS1, PLCH2, PRORP,
DCAF1, ZNF536, CLSTN3, TBC1D5, CTIF, DMTF1, SLC17A4, GPC6, USH1C, TRIM10, PDIA6, FARP1, RBM6, MPHOSPH9, FLOT1, KCNMB2, DENND4A, STAG1, BTN2A2, LRRN2, IPO8, SPTLC1, ERLIN1, TSBP1, SLC17A3,
IQGAP2, PDE10A, HCP5, ACTL7A, EHMT2, RAPGEF4, TRIM31, DNAJB4, BTN3A1, BTN2A1, RASSF1, VPS45, TWF2, R3HDM2, ARSG, EPN2, EFR3B, SORCS3, PCNX1, IGSF9B, CNOT1, DOP1A, SAMD4A, SMG1, KDM4C,
TBC1D2B, DDN, ZCCHC14, SMG6, DNAJC13, PPP1R13B, MAU2, ABCA5, TTC33, PLA2G15, PRPF40B, NGEF, BACE2, MOB4, WHRN, MTHFD1L, DNAH1, SNED1, LTN1, PPP1R16B, RAB11FIP5, GIGYF2, ARHGEF26, EPC2, ZBTB20,
CNNM3, LAMP3, B9D1, TRAPPC3, LSM1, ZNF638, CDH20, C11orf21, KCNIP1, POLR1H, CHST11, ZFTRAF1, SLC45A1, ASAP1, NTM, ASCC1, TMX2, ZDHHC9, CKLF, ZDHHC2, FAM178B, PCDH12, FAM53C, COMMD10, SFMBT1,
PALS2, SUFU, KDM3B, SNTG1, ZFAND6, LRRN3, RRN3, TET2, GIPC2, NSD3, TTC12, SPATA6L, RBM23, MSTO1, ARHGEF10L, SMPD3, MAML3, ZNF823, GALNT10, CARMIL1, TENM3, WDR12, ARHGAP15, PAK6, BBX,
TENM2, GRAMD1B, HECW2, SIPA1L2, CACHD1, CWC22, SCAF1, MPP4, EXOC4, PRDM14, CDH23, RBKS, CPEB1, GIGYF1, NDRG4, GID4, CENPM, LILRP2, MAIP1, CORO7, FAM184A, QTMAN, GRTP1, CARF, CCDC102B,
PDZD7, ATAT1, SEMA6D, LRRTM4, CCDC170, THOC7, UXS1, IFT74, SPG11, COQ10B, ZKSCAN3, EEPD1, TMPRSS5, OR5V1, OR12D3, SEH1L, ZNF93, KATNAL2, IMMP2L, ADGRV1, CEP78, SLC7A6OS, COA8, MAML2, MYO18B,
AGBL4, LINGO1, ATP6V1E2, PCED1B, MTRFR, CABLES1, RFT1, NDUFAF2, SNX29, SPECC1, POM121L2, SFXN5, CEP41, SCAND3, OSBPL10, PHACTR3, AGAP1, IP6K3, C10orf90, TMEM132D, ANO4, NRAD1, HYKK, TMEM219, OSCP1,
CNTNAP5, RBM45, ZFAND2B, MTERF4, C3orf49, MUCL3, LETM2, COX11P1, TRPM6, RFLNA, ZNF664, PPP1R13B-DT, DSG4, SLC9B1, ZNF385B, KLHL23, CNTN4, IGSF11, AMOTL1, FER1L6-AS2, TTLL11, DENND5B, CCDC60, CCDC122, OTUD7A,
GLIS3, PSORS1C1, PSORS1C2, ADAMTS16, ANKRD23, SPRED2, JMJD1C, NSUN6, CCDC162P, LEMD2, HS3ST5, ZSCAN23, CADM2, SELENOH, JAKMIP3, ZNF740, MYO1H, KSR2, FAM177A1, LINC00922, TTLL6, ZNF615, C1orf167, LINC00303, CYB561D1,
C3orf38, LINC00606, FAM86B3P, XKR6, NSMCE2, RFESD, TAAR6, MROH2A, CCDC39, MSANTD1, EYS, SOX2-OT, FTCDNL1, HCN1, GUSBP2, H1-12P, TEX36, UBE2Q2P1, SNORC, SFTA2, LIN28B, MIR100HG, LINC00898, LINC02232, LINC00243,
VWC2L, MTCO3P1, DENND6B, CCDC88C, LINC01239, GGNBP1, MROH6, TRAF3IP2-AS1, MIR9-2HG, FER1L6, CCDC192, SHISA9, MIR29B2CHG, SLC8A1-AS1, ZSCAN16-AS1, CADM3-AS1, ACTG1P22, LINC00240, LINC01004, ENPP7P7, LINC01539, STARD4-AS1, LINC01592, PROX1-AS1, LINC02551,
MUC22, BORCS7-ASMT, CORO7-PAM16, HSPE1-MOB4, CKLF-CMTM1, LINC00457, LINC01470, EP300-AS1, LINC02466, LINC01360, LINC01877, HDAC2-AS2, KCNIP1-OT1, SMIM15-AS1, LIPC-AS1, LINC01149, TSBP1-AS1, LINC01876, MEF2C-AS1, CXXC4-AS1, LINC02109, LINC01583, C2-AS1, LINC01884, LINC02188,
RERE-AS1, LINC01905, LINC02822, LINC02210-CRHR1, LINC02326, LINC02360, LINC02829, LINC02571, LINC02033, LINC02267, LINC02264, LINC02511, LINC02797, LINC02057, RN7SL100P, LINC02730, LINC02055, GRM3-AS1, H2BP5, H3P40

Score below 0.1, mostly text-mined (1249):
CFP, PDLIM7, PIK3CD, SGCG, TBC1D9, GSTK1, HMBS, CXCL8, MFGE8, PIK3CG, POMC, CCL11, TSHZ1, ACKR3, PLB1, BDNF-AS, ADRA2B, APP, BMP1, BRS3, CALM2, CALM3, CAT, EDNRA, ELK3,
GPR42, HLA-DQB2, HSPA4, IGF1, MARK1, PLA2G2A, PRCP, SSTR4, LPAR2, CLINT1, CXCR6, SHANK2, PGPEP1, ECT, SERPINA3, ACACA, KRIT1, CDK9, EGFR, FKBP5, HTR1B, RARB, SAFB, SNRNP70, APOL1,
BMS1, RTN3, KAT5, CHPT1, CAMKMT, DHDDS, EBPL, MIR132, ACTG1, ATP5F1A, KLF6, DGCR, DMD, DNASE1L3, DUSP2, EP300, F2R, IL17A, NOS3, WNK3, PTPN4, RAC1, SCN2A, PSMG1, PARP9,
OR2AG1, MIR34A, ACTG2, ALDH2, APRT, SERPING1, MAP3K8, COX8A, CRYGD, CUX1, CYP2B6, CYP2C19, DAXX, DRP2, EPHB1, EPHB2, EPO, FOS, GAPDH, GHR, GLP1R, HCRT, INSRR, LEPR, MFAP1,
MT-CO1, P2RX7, PAK3, PITX2, PPT1, SMS, SULT1E1, NEK4, TERC, THOP1, WAS, CNBP, CXCR4, FZD4, FHL5, SLC12A6, GPHN, CIT, ACOT7, SYNM, MACF1, LPAR3, MZB1, GPR88, PNPLA2,
KIDINS220, LGR6, NPL, MRGPRX3, MRGPRX4, GPR151, OXER1, GPRC6A, MRGPRX1, GOLGA6A, ACTBL2, SNX19, MIR183, MIR195, POTEKP, VN1R17P, GPR166P, POTEM, LINC00273, SCZD13, LINC01672, FXYD6-FXYD2, LOC107987479, STIN2-VNTR, A2M,
ADRB2, AGT, ALB, ALDOC, AMBP, ANGPT2, APOA1, ASIP, ASPA, ALDH7A1, C3, C4A, C4B, CA2, CAMK2A, CCKBR, CD9, CD28, CDK4, CECR, COL2A1, CRYM, CSNK2B, CSPG4, CX3CR1,
DAB1, DHX9, DES, ATN1, DTNB, FABP4, FBN1, OPN1MW, GH1, GIPR, GLUD1, UTS2R, H2AZ1, HCL2, HNMT, HSPA8, HSP90AA1, HSPG2, IGFALS, IL2RB, ISG20, ITGA2B, L1CAM, LAMC2, LGALS3,
LIF, LPP, MARCKS, MAPT, MAS1, MDM2, MEF2A, MSMB, MTRR, NEFM, NF2, NHS, NPTX2, NTF4, NUP98, OGG1, PEBP1, SERPINE1, PDE2A, PDGFB, SERPINF1, SERPINA1, PMP22, SEPTIN4, POU3F2,
PRKCD, PRNP, PRSS3, PSMD9, PTK7, RASGRF1, RIT2, RXRB, CCL4, CCL17, SCZD2, SH3GL2, SMARCA1, SOS1, SPTAN1, STAT1, STATH, TXN, TYMS, UBE2N, UCHL1, UQCRC1, VIM, VWF, NR4A3,
SLC14A2, PKP4, GAS7, DLK1, SKAP2, GPR52, KL, NHERF1, ABCG2, ATG5, GDF15, ABCB6, CLEC10A, ARFGEF1, ARID3B, GNA13, PTGES3, LYVE1, WDHD1, CHP1, SYNPO, FAN1, MCF2L, TARDBP, ANGPTL2,
SDF2L1, TPSG1, BLOC1S6, GNL3, CNTN6, RABGEF1, DESI1, DLL1, REM1, PYCARD, A1CF, IL22, RSRC1, TLR9, TREM2, GPR85, TERF2IP, CHDH, GLT8D1, EPCIP, AICDA, ERMN, PCDH19, SEMA6A, DLGAP3,
HAPLN2, TMEM108, FTO, MCPH1, PLA2G12A, ADAMTS10, SPRY4, ROPN1L, ARHGAP11B, IL33, GRIN3B, BORCS7, PPARGC1B, RSS, PPM1K, SLC35G1, ARID2, IL27, KCTD13, CALHM1, ASPM, OR10A4, NANOS1, MALAT1, MIR219A1,
MIR223, MDD1, MIAT, OPN1MW2, RAD21, OCLN, OPN1MW3, LOC110806262, NAT2, ABCF1, AOC1, ABO, ACADS, ACO2, ACP3, ACTC1, ADA, ADD2, ADH5, PARP1, ADRA1D, ADRA2C, AFM, ACAN, AGRP,
AGTR1, AK1, AKT2, ALAS1, ALCAM, AMELX, AMY1A, SLC25A4, ANXA1, ANXA3, ANXA6, AQP3, ARF1, ARNT, STS, ASCL1, ASTN1, SERPINC1, ATF3, ATP2B4, ATP6V1A, BAGE, BBS4, BCHE, TNFRSF17,
OPN1SW, CFB, BLVRB, BMP6, DST, BTN1A1, C5, VPS51, DAGLA, CACNA1A, CACNB4, SLC25A20, CALR, CAMP, CASP1, RUNX1, KYAT1, CCNH, CCT6A, CD4, CD8B, CD19, MS4A1, CD36, CD38,
CD59, CD68, CD79A, CDH11, CDH15, CDKN1A, CDKN2A, CFL1, CGA, LYST, CHRM3, CHRNA1, TBCB, CLTB, COL9A3, CORT, CPOX, CPS1, CRHBP, CRHR2, CRIP1, CRIP2, CRK, CRY1, CRY2,
CRYBB1, CRYBB2, CSNK2A1, CST3, CYP2C9, CYP19A1, DAP, BRINP1, DCR, DCX, DHFR, DIAPH2, DLD, DNAH9, DNASE1, DNASE1L1, DOCK1, DPYS, DR1, EDA, S1PR1, EIF2D, EIF2S3, EIF4A2, ELANE,
EPB41L1, EPHB4, ERBB2, ERCC5, ERG, ESD, ESRRA, ETFA, EXT1, EZH1, EZH2, F5, F10, PTK2B, FARSA, FAT1, FCN2, FGA, FGF9, FGF10, FGF14, FGFR3, FH, FKBP4, FOXG1,
FLT1, FOSB, FXN, FRA6F, FMR1, FUCA2, G6PD, GABPA, GABRG1, GALC, GART, GBP1, GCHFR, GCSH, GGTA1P, GHRH, GLDC, GLUD2, GMFB, GNAQ, GNB1, GPC1, GPR17, GPT, CXCL1,
GRP, GSPT1, GTF3A, GUK1, GUSB, GYPC, H3-3A, H3-3B, HABP2, HSD17B10, HAL, HCFC1, HTT, CFH, HIF1A, UBE2K, HLA-DRA, HLA-G, NR4A1, HNRNPC, HNRNPD, HNRNPK, HNRNPU, HPD, HPS1,
HSD11B2, HSPA5, HSPD1, DNAJB1, IARS1, ICAM3, IFNB1, IFNGR2, IGFBP4, IGHG1, IGHG3, RBPJ, IL1R1, IL6ST, IL9, IL9R, IL12A, IL15RA, INSR, IRF3, ISL1, ITGB1, ITGB4, ITGB5, ANOS1,
KCNQ1, KIF5A, KIR3DL2, KNG1, KRT7, KTN1, RPSA, STMN1, LBP, LCK, LCN1, LCT, LGALS1, LIG4, LNPEP, CYP4F3, SMAD3, SMAD4, MAP1A, MAP1B, MC2R, MC4R, MCC, MCM7, CD46,
ADAM11, MLLT3, NR3C2, MNAT1, MPI, MPP2, MPZ, MTR, MST1, MT1B, MT-CO2, MT-ND1, MT-ND5, MTTP, MUC1, MYD88, MYO1D, NDUFB5, NDUFS3, NDUFS6, NDUFV2P1, NEDD4, SEPTIN2, NEFH, NEUROD1,
NEUROD2, NFE2L2, NMBR, NONO, NOS2, NOTCH2, NOTCH3, NOVA1, NPPA, NPTX1, NPY2R, NRAS, NRCAM, NUCB2, NVL, TNFRSF11B, OPRL1, P2RX1, P2RX3, P2RX4, P2RX5, P2RY1, P2RY2, P4HB, PAEP,
PCCB, SERPINA5, PCMT1, PCYT1A, PDE9A, PENK, PFKM, PGK1, SERPINA4, PKHD1, PLA2G5, PLCG1, PLEC, SERPINF2, PLXNB1, PLXNB3, PMCH, PMM2, SEPTIN5, POLR2A, POU3F1, POU5F1, PPP2CA, PTPA, PPP3CA,
PREP, PRKAR1A, PRKAR2B, PRKCG, MAPK4, MAP2K1, PSPN, PROS1, PSMB6, PYY, PSMD10, PSPH, TAS2R38, PTEN, PTPRG, PTPRZ2, PURA, PVR, MOK, RANGAP1, RBP4, REG1A, REN, RFX1, RLBP1,
RNH1, RORC, RPA1, RPL3, RPL13, RPS6KA3, RPS10, RPS19, SORT1, S100A10, S100A11, ATXN8OS, SCD, CCL21, CCL22, SCZD1, CXCL12, SELL, SELENOP, SET, SRSF6, SRSF7, SFSWAP, SGK1, SHBG,
SKIL, SKP1, SLC2A3, SLC16A1, SMN1, SMN2, SNRPN, SORL1, SPARC, SPN, SPR, SRF, SRM, SRPRA, SRY, SSTR5, STAR, STRN, STXBP3, SULT2A1, ADAM17, TAL1, TBCD, HNF1B, ZEB1,
TRGVB, TCTA, PRDX2, TERT, TFPI, TGFB2, TGFBI, THAS, THBD, THRA, THRB, TIMP1, TIMP2, TIMP3, TKT, TLR1, TLR5, TOP1, TPO, TPP2, TRC-GCA24-1, CCT3, TRIO, TSC2, TTN,
TYRP1, UBE2D1, UBE3A, SUMO1, UCP1, VCAM1, BEST1, TRPV1, VRK1, WNT1, WNT3, WNT7A, XPC, XRCC3, YY1, YWHAB, ZNF45, DNALI1, IL1R2, FZD5, DEK, EPM2A, AIMP2, SLC7A5, MIA,
USP9X, H4C9, PICALM, FZD1, FZD7, H3C6, H4C1, H4C4, H4C6, H4C12, H4C11, H4C3, H4C8, H4C2, H4C5, H4C13, H4C14, PLA2G10, ULK1, STX7, BBOX1, NR0B2, CDC42BPA, BCAS1, USO1,
KCNK5, RIPK2, CES2, TMEM11, CCN6, DLEU2, KAT2B, NR1I2, FUBP1, EIF2S2, ENDOU, SNURF, BSN, WASF1, SLC25A14, CCRL2, MAP7, CLDN12, CLDN1, ATP6V0D1, INA, P2RX6, ARHGEF2, ZMYM3, XPR1,
VAPB, PIWIL1, KLF4, TRIP13, TRIP4, TGM5, TCEAL1, LHX2, KIF3B, COX5A, GRAP2, ZRANB2, GSTO1, ARHGEF6, CABP1, CHST10, TBX4, ADAMTS4, ADAMTS2, TBPL1, GOSR1, NRG2, CCL4L2, ABCG1, IQCB1,
VGLL4, RAPGEF2, ULK2, GPRIN2, ZSCAN12, FRMPD4, TOX, KIAA0513, PCLAF, RNF40, SFI1, DNAJC6, KIAA0319, ARNT2, WDR1, NR1H4, THOC1, HNRNPDL, NAALAD2, SRA1, BCAP31, AKAP9, EBI3, WASF2, ALYREF,
RIDA, HCG9, CDK2AP2, STUB1, MARCHF6, KATNB1, TUBA1B, IFITM3, VAV3, BAIAP2, ATP5PD, NXF1, UNC13B, SEMA4B, ARL6IP5, SORBS1, TXNRD2, AHSA1, TRIM3, TXNIP, EBP, TBR1, NES, KDM5B, ZMYND11,
ALDH1L1, PGRMC1, SLC26A1, WDR3, UTS2, SUB1, EHD1, HNRNPA0, TMED2, MLLT11, RAB40B, TMED10, METAP2, IMMT, SLC38A3, SLC27A5, STMN2, TPPP, RPP14, CD160, CAPN10, NISCH, HRH3, COPE, MMRN1,
SEPHS1, RAB3GAP1, DKK1, P2RX2, TRIM32, PDCD11, GOLGA8A, NCOA6, EPB41L3, SEPTIN6, MAPK8IP3, STAB1, TBC1D1, FBXO28, ANKRD12, POFUT2, WWC1, CUX2, ABCB9, BRD4, POFUT1, SEC14L2, CDC42EP4, SMUG1, PDSS1,
CD2AP, PANX1, TBC1D22A, SPDEF, PART1, MXRA5, RNF19A, ATL3, CNRIP1, MOXD1, POLDIP2, FGF21, ELP4, CYFIP2, LAT, NSG1, CACNG4, EIF2AK1, CYTH4, NDOR1, AGO2, GNMT, APEX2, TMEM97, SGSM3,
PCLO, TRBV7-2, TRBV2, IGLV3-25, LAMTOR2, GIT1, SETD2, TAGLN3, PADI1, VSX1, ITSN2, HP1BP3, DHH, F11R, TMED5, ST8SIA3, MECR, ANGPTL4, INSIG2, HSD17B12, AADAT, BFAR, TLR7, RASL12, HOOK1,
PLA1A, SUCO, SCLY, IL23A, SRRT, SF3B6, TPPP3, IL17D, CNTN5, H2BC12L, NLGN3, ANLN, KRT20, CCHCR1, UGT1A8, MINDY2, CRLS1, GATAD2A, WBP1L, NCAPG2, MARCHF1, DYNC2I1, GOLPH3L, CCDC25, TMEM176A,
MEG3, GPRC5D, KIF21A, PPP1R9A, IPO9, MBD5, CACNA2D3, LRP2BP, USE1, GPRC5C, LANCL2, NSFL1C, CFC1, MYDGF, ALG1, PCDHA1, BTNL2, CTNNBL1, KYAT3, EIF4ENIF1, KCNQ5, RETN, FAM20C, MAN1C1, VARS2,
AMIGO1, ESYT2, HEG1, MRTFB, LRFN2, CHD8, SUGP1, POLD4, GRHL3, CXCL16, KMT2C, IL21, ACE2, CACNG6, HRH4, SCPEP1, GAS5, BCAN, BLOC1S5, SCZD10, KIF13A, NEUROG2, MCCC2, LRRC4, VSIR,
GINGF2, NUCKS1, PDIA2, NT5DC2, UBE2Z, GGCT, NUP37, PLEKHF1, EFHD2, MMEL1, SLC52A2, SNIP1, ZNF750, ALG9, HDAC11, NANOG, CNTNAP3, SYNDIG1, DNAJC5, SRCIN1, ZBP1, SLC38A1, NETO1, CHST9, TMPRSS13,
ATP13A4, SARNP, LMNB2, PHF5A, FBH1, UBASH3B, ATCAY, TRIM5, SLC22A16, LMLN, PKDCC, ISX, CHURC1, ASB16, MARCHF9, MYL12B, IL17F, CDCA5, TXNRD3, SLITRK1, ARHGAP33, PANX3, APOA5, AGAP3, TMC2,
EXOSC6, COMTD1, H4C16, DEGS2, NIPA1, GLYCTK, UBXN2B, BPIFA2, NRSN1, ISM1, SIRPA, PIWIL4, PWAR1, NRG4, LYPD4, KCTD7, CLVS1, MARCHF10, ARX, POFUT4, GABRR3, TUBB, OPN5, YTHDF3, LRRC57,
NEAT1, KCTD21, TTC9C, PGP, ENDOV, CXCL17, MIF-AS1, SUMF1, TMED10P1, CLEC4D, ASPNAT, ATP13A5, TUBB2B, CLAM, CCL4L1, NOTCH2NLA, MUC21, HAPLN4, LINC01194, PHOBS, MIRLET7G, MIR125B1, MIR126, MIR144, MIR146A,
MIR15B, MIR184, MIR193A, MIR198, MIR19B1, MIR200C, MIR204, MIR212, MIR22, MIR25, MIR301A, MIR30A, MIR30B, MIR320A, MIR9-2, MIR98, EIF2AK4, CDNF, MIR338, PLF, H4C15, MIR485, MBOAT4, POU5F1P3, H3P16,
POU5F1P4, WASH6P, GSTT2B, IQCJ, SNORD118, POTEF, MEIKIN, OIP5-AS1, CCR2, PSS, DDTL, TLX1NB, MIR936, MIR708, TSTD1, DIP, AUTS1, WASHC1, ZNF729, C4B_2, MIR1288, MIR1307, MIR1271, MIR664A, FAS-AS1,
MIR3162, P2RX5-TAX1BP3, MIR4449, ERVK-20, SPRY4-IT1, IFNG-AS1, COMETT, NOTCH2NLC, NOTCH2NLB, LOC102723407, LOC102724334, LOC102724560, LOC102724971, TPTEP2-CSNK1E, SKAP1-AS2, UPK3B, CERNA3, FMR1-IT1, MTCO2P12, DM1-AS, ERVK-32, H3P8, H3P24, H3P19
